tpr
Homo sapiens, Harmonizome dataset GeneRIF Biological Term Annotations

translocated promoter region, nuclear basket protein. This gene encodes a large coiled-coil protein that forms intranuclear filaments attached to the inner surface of nuclear pore complexes (NPCs). The protein directly interacts with several components of the NPC. It is required for the nuclear export of mRNAs and some proteins. Oncogenic fusions of the 5' end of this gene with several different kinase genes occur in some neoplasias. [provided by RefSeq, Jul 2008] (NCBI Entrez Gene Database, 7175)

Set type: biological term
Association: gene-biological term associations from literature-supported statements describing functions of genes
Measurement: association by literature curation

Genes (30):
- ANAPC7 (anaphase promoting complex subunit 7)
- MAD2L1 (mitotic arrest deficient 2 like 1)
- FIS1 (fission, mitochondrial 1)
- SNCG (synuclein gamma)
- HSF1 (heat shock transcription factor 1)
- MAPK1 (mitogen-activated protein kinase 1)
- TOMM70 (translocase of outer mitochondrial membrane 70)
- XPO1 (exportin 1)
- MAD1L1 (mitotic arrest deficient 1 like 1)
- PPP5C (protein phosphatase 5 catalytic subunit)
- SNUPN (snurportin 1)
- HSPA8 (heat shock protein family A (Hsp70) member 8)
- TBXA2R (thromboxane A2 receptor)
- HTT (huntingtin)
- AKT2 (AKT serine/threonine kinase 2)
- SGTA (small glutamine rich tetratricopeptide repeat co-chaperone alpha)
- AIP (AHR interacting HSP90 co-chaperone)
- TTC1 (tetratricopeptide repeat domain 1)
- KPNA2 (karyopherin subunit alpha 2)
- HSPA4 (heat shock protein family A (Hsp70) member 4)
- TP53 (tumor protein p53)
- DNAJC7 (DnaJ heat shock protein family (Hsp40) member C7)
- CDC27 (cell division cycle 27)
- TPR (translocated promoter region, nuclear basket protein)
- NASP (nuclear autoantigenic sperm protein)
- NXF1 (nuclear RNA export factor 1)
- S100A2 (S100 calcium binding protein A2)
- HSP90AA1 (heat shock protein 90 alpha family class A member 1)
- STRAP (serine/threonine kinase receptor associated protein)
- S100A6 (S100 calcium binding protein A6)
